THYN1 (thymocyte nuclear protein 1)
Homo sapiens, ChEA3 tissue library, lymphatic

Content: genes co-expressed with the factor in samples of this tissue

Co-expressed genes (300):
PSME1, WASHC3, NAE1, COX7A2, RNF167, TEX264, TFPT, LRRC23, ARPC4-TTLL3, DCTN2, ATP5MF-PTCD1, RNF25, MTIF3, SNRPD2, TMEM59, BST2, RP11-578F21.6, NCAPH2, GET3, SPMIP6, RTF2, PRDX5, S100A6, OPTN, RP11-730G20.2,
BCCIP, INMT-MINDY4, EPO, RP11-296A16.1, RP11-497J7.2, ZNF833P, AUP1, TH, NTHL1, DEFB124, RP5-874C20.8, RP11-146E13.5, PFN4, NOP10, PABPN1L, PGC, RASGEF1C, MYL2, USP39, DALRD3, AMPD1, ZNF34, IGLV8-61, ASIP, NHEJ1,
FRMPD4, ATOX1, IRX6, EIF1, TRAV16, AIMP1, PPIB, IGHV5-51, SLN, UQCRC1, LYG1, RPS16, MCF2, FAIM2, PDRG1, EIF2B3, FGF16, MKX, GLYATL2, TOR1AIP1, SLC25A12, SYN1, HFM1, UQCR10, SUGP1,
TMEM219, LA16C-60H5.7, LGALS12, S100A9, ING4, INTS10, PRMT1, TRAPPC1, NRBP1, PMF1-BGLAP, AQP11, GSTP1, SLC4A1AP, PSD, RPL28, ATP6AP2, CFAP46, APOBEC3H, RARRES2, HPGDS, PTPRN, CD81, EBF3, SLC25A3, PCYT1B,
TYROBP, ZNF622, RNF130, VASP, CHURC1-FNTB, KCNQ4, CCDC124, SPAG7, UBE2M, CCDC167, MRPL47, C1orf50, GFAP, MRPS22, PRIMPOL, RP11-343C2.11, POP5, RP1-130H16.18, SELENOS, IFT27, THOC6, UNC45B, TRAV8-2, C3, LXN,
MAP1LC3C, TRIM63, MISO1, AC007192.4, MON1A, ANKZF1, HTRA2, UBE2F, DNAAF11, PPP1R3F, TNNI1, SPA17, MUTYH, DRC10, XPNPEP2, TREM2, CAPZB, CUTC, SLC44A3, PMM1, ETFDH, ZNF143, DERL1, TRDN, ANXA11,
TDRD3, SPIN2A, EFHB, PSMB7, FBXO8, BECN1, NSMCE2, ACAP1, FCN3, NMNAT3, RABAC1, KCNK2, RBM34, TNNT2, SGSM3, PRPH, VAMP8, MYF6, C11orf52, C7, SH3GL1P3, MFGE8, GPX4, ADGRB3, BEGAIN,
TRAF3IP2, HAUS8, ALKBH3, EIF2D, PTS, FKBP7, TMIGD3, SLC4A3, RP11-762I7.5, TNNI2, TMEM255A, DDX41, OCEL1, HDDC2, BOLA3, TMEM147, TMCO6, SDF2L1, LOC102724594, PARD6A, RP11-793H13.10, DOLPP1, ACTR5, ILKAP, PRMT2,
HMGN5, RAB2A, SUPT20H, HS3ST2, GAL3ST1, PYROXD2, MAPRE3, NEK11, AMPH, STX4, AC002985.3, SCAMP3, MED24, OTUB1, NPM2, ZNF576, ENOX1, CTD-2369P2.10, UROD, CDK5RAP1, CDKN3, FXYD6-FXYD2, MAP7D1, ATRIP, ECSIT,
PNPLA4, ZFP37, RANGAP1, OSMR, DYRK4, SPAG4, ACTN2, NSMCE1, BUD31, TRNAU1AP, SORCS1, TOR2A, COPE, XAB2, AZIN2, TRAPPC13, RP3-369A17.6, CNGB1, INTS9, ZNF530, DDX23, SLC35A1, ASB9, DNTTIP1, BIVM-ERCC5,
KLHL30, HDAC11, LENG1, VBP1, ZSCAN20, GRIK5, GUK1, SEPTIN3, DNAJA2, TWF2, TJAP1, MBIP, CARMIL3, MYBPC2, TMED1, IL20RA, PSME3, VDAC3, PTHLH, STRA13, PBDC1, TMBIM6, PGLS, TRAIP, STYXL1,
MAGOH, METTL9, MIR1199, SNX17, VCP, MAT2B, ZFYVE21, FAM13C, SDCBP, ZNF18, MRPL53, DDX24, PRCC, GEM, PSMC3IP, CALCOCO2, TFAP2E, STOML2, COPS6, ESS2, MYOZ1, SFTPA1, CTNNAL1, BAD, CHURC1
